# PRKACA (protein kinase cAMP-activated catalytic subunit alpha)

Organism: Homo sapiens
Source: KEA3, prePPI library
Content: binding partners predicted by PrePPI

Interacting proteins (1929):
AAAS AAK1 AANAT AARSD1 ABCA1 ABCA2 ABCE1 ABI1 ABI2 ABL1 ABL2 ABRA ABTB2 ACAP1 ACAP2 ACLY ACO2 ACOX1 ACTN4 ACTR8 ACVR1 ACVR1B ACVR1C ACVR2A ACVR2B
ACVRL1 ADAM9 ADCY1 ADCY10 ADCY2 ADCY3 ADCY4 ADCY5 ADCY6 ADCY7 ADCY8 ADCY9 ADD1 ADD2 ADIPOQ ADIPOR1 ADIPOR2 ADNP ADORA1 ADORA2A ADRA1B ADRA2C ADRB2 AGAP1 AGAP3
AGAP5 AGAP6 AGAP7P AGFG1 AGL AGO2 AGRP AICDA AIFM3 AIP AKAP1 AKAP11 AKAP13 AKAP14 AKAP19 AKAP5 AKAP6 AKAP7 AKAP8L AKAP9 AKIP1 AKT1 AKT2 AKT3 ALK
ALS2 ALX1 ALX3 AMH AMHR2 AMOT ANAPC10 ANAPC2 ANK1 ANK2 ANK3 ANKAR ANKEF1 ANKFY1 ANKIB1 ANKK1 ANKLE2 ANKRA2 ANKRD1 ANKRD13A ANKRD13B ANKRD13C ANKRD16 ANKRD23 ANKRD24
ANKRD27 ANKRD28 ANKRD30A ANKRD30B ANKRD31 ANKRD34B ANKRD37 ANKRD44 ANKRD50 ANKRD52 ANKRD54 ANKRD55 ANKRD65 ANKS1A ANKS1B ANKS3 ANKS4B ANKS6 ANP32A ANXA7 AP1G1 AP1G2 AP1M1 AP1S1 AP2A1
AP2M1 AP3D1 AP3S2 APBA1 APBA2 APBA3 APBB1 APBB2 APC APOBEC3G APP APPL1 AR ARAF ARFGAP2 ARFGAP3 ARFIP1 ARFRP1 ARHGDIA ARHGEF18 ARHGEF2 ARL1 ARNT ARPC1A ARPC1B
ARPC2 ARPC3 ARPC5 ARPC5L ARRB2 ASAP1 ASAP2 ASAP3 ASB1 ASB10 ASB11 ASB12 ASB18 ASB2 ASB3 ASB4 ASB5 ASB6 ASB7 ASB8 ASIC1 ASIC3 ASIP ASZ1 ATF1
ATG16L2 ATM ATP1A1 ATP2B1 ATP5F1B ATP5F1C ATP6V0A1 ATP6V0C ATP6V1A ATP7A ATXN1 AURKA AURKB AURKC AXIN1 AXIN2 AXL BABAM1 BAD BAIAP2 BAIAP3 BAP1 BARD1 BCAN BCAP31
BCAR1 BCAS3 BCKDK BCL2 BCL2L1 BCL2L11 BCL3 BCL6 BCOR BCORL1 BDKRB2 BDNF BLK BMAL1 BMP2 BMP4 BMP7 BMPR1A BMPR1B BMPR2 BMX BOLL BRAF BRCA1 BRCA2
BRD4 BRSK1 BRSK2 BSG BSN BTG3 BTK BTRC BUB1 BUB1B BUB3 C1QTNF2 CAB39 CABLES1 CABLES2 CACNA1A CACNA1C CACNA1G CACNB1 CACNB2 CACNB4 CACNG2 CAD CALD1 CALR
CALU CAMK1 CAMK1D CAMK1G CAMK2A CAMK2B CAMK2D CAMK2G CAMK4 CAMKK1 CAMKK2 CAMKV CAMTA1 CAMTA2 CAPN10 CARD8 CASK CASKIN2 CASP3 CASP8 CAV1 CBL CBLB CBX1 CBX3
CC2D1A CCDC88A CCHCR1 CCKBR CCNA1 CCNA2 CCNB1 CCNB2 CCNB3 CCNC CCND1 CCND2 CCND3 CCNE1 CCNE2 CCNF CCNG1 CCNG2 CCNI CCNK CCNL2 CCNO CCNP CCNT1 CCNT2
CCNY CCNYL1 CD27 CD44 CDC16 CDC20 CDC27 CDC34 CDC37 CDC42BPA CDC42BPB CDC42BPG CDC7 CDH1 CDH13 CDK1 CDK10 CDK11A CDK11B CDK12 CDK13 CDK14 CDK15 CDK16 CDK17
CDK18 CDK19 CDK2 CDK20 CDK3 CDK4 CDK5 CDK5R1 CDK5R2 CDK5RAP2 CDK6 CDK7 CDK8 CDK9 CDKL1 CDKL2 CDKL3 CDKL4 CDKL5 CDKN1A CDKN1B CDKN2A CDKN2B CDKN2C CDKN2D
CDKN3 CELF2 CELSR1 CELSR2 CEP128 CER1 CETN1 CFL1 CFTR CGREF1 CHEK1 CHEK2 CHKB CHMP1A CHRNA3 CHRNA7 CHRNB2 CHRNB4 CHUK CIDEA CIITA CILK1 CISD1 CIT CKS1B
CKS2 CLDN3 CLIP3 CLK1 CLK2 CLK3 CLK4 CLTC CNKSR3 CNOT3 CNPPD1 CNR1 CNST CNTRL COBL COL15A1 COL18A1 COL1A1 COL4A1 COPA COPB1 COPB2 COQ7 COQ8A CORO1A
CORO1C CPEB1 CREB1 CREBBP CREM CRIPTO CRK CRKL CRTAM CRYAA CRYAB CSF1R CSK CSNK1A1 CSNK1A1L CSNK1D CSNK1E CSNK1G1 CSNK1G2 CSNK1G3 CSNK2A1 CSNK2A2 CSNK2A3 CSNK2B CSPG5
CTCF CTNNB1 CTNND2 CTTNBP2 CUL1 CUL2 CUL3 CUL4A CUL5 CUL7 CUZD1 CYCS CYLD CYP3A4 DAG1 DAPK1 DAPK2 DAPK3 DARS1 DBN1 DBNL DCAF7 DCLK1 DCLK2 DCLK3
DCN DDR1 DDR2 DDX25 DDX39A DDX39B DEDD DGCR8 DGKA DGKB DGKD DGKG DGKH DGKI DGKQ DGKZ DHH DICER1 DLC1 DLD DLG1 DLG4 DLGAP2 DLL3 DLST
DMPK DMTN DMWD DNAJA1 DNAJA3 DNAJB1 DNAJB5 DNAJC5 DNM2 DOCK7 DRD1 DRD2 DRD3 DRD5 DSP DTL DUSP13B DUSP16 DUSP7 DVL2 DYNC2LI1 DYNLL1 DYRK1A DYRK1B DYRK2
DYRK3 DYRK4 ECD ECSIT EDC3 EEF1A2 EEF2K EGF EGFR EHD1 EHMT2 EIF2AK1 EIF2AK2 EIF2AK3 EIF2AK4 EIF2S1 EIF2S3 EIF4EBP2 EIF5A ELAVL1 ELK3 ELP2 EMD ENG ENO1
ENPP1 EP300 EPB41L5 EPHA1 EPHA10 EPHA2 EPHA3 EPHA4 EPHA5 EPHA7 EPHA8 EPHB1 EPHB2 EPHB3 EPHB4 EPHB6 ERBB2 ERBB3 ERBB4 ERN1 ERN2 ESPN ESPNL ESR1 ETV1
EVI5L EXT1 EXT2 EYA2 EZR FADS1 FADS3 FAF1 FANCA FANCD2 FBF1 FBXO31 FBXO5 FBXW11 FBXW4 FEM1A FEM1C FER FES FGD4 FGF8 FGFR1 FGFR2 FGFR3 FGFR4
FGR FH FKBP1A FKBP1B FKBP4 FLNA FLOT2 FLT1 FLT4 FN1 FOS FOXA2 FOXC1 FOXC2 FOXF1 FOXH1 FOXM1 FOXN3 FOXO1 FOXO4 FOXP3 FRK FRMPD4 FRS2 FSCB
FXN FXYD1 FYN FZR1 G3BP2 GAA GAB1 GAB2 GABARAP GABBR2 GABPB2 GABRA6 GABRB3 GABRR1 GABRR2 GABRR3 GAD1 GAD2 GAK GALNT1 GAPDHS GAPVD1 GAS2 GAS2L1 GAS2L2
GAS2L3 GAS7 GATA2 GATA4 GBF1 GBX2 GCG GCGR GCK GDF11 GDNF GFAP GGA1 GGA3 GHR GHRL GHSR GIPC1 GIT1 GIT2 GJA5 GJB1 GLE1 GLI2 GLI3
GLRA1 GLRX3 GMFB GNA11 GNA12 GNA13 GNAI2 GNAI3 GNAO1 GNAQ GNAS GNB1 GNB2 GNB3 GNB4 GNB5 GNG10 GNG11 GNG12 GNG13 GNG2 GNG3 GNG5 GNG7 GNG8
GNMT GOPC GOT1 GP1BB GPKOW GPR161 GPR3 GPS1 GRB10 GRB14 GRB2 GRIA1 GRIA4 GRID2 GRIK1 GRIK3 GRIN1 GRIN2B GRIN2D GRK1 GRK2 GRK3 GRK4 GRK5 GRK6
GRK7 GRM1 GRM2 GRM8 GSC GSK3A GSK3B GSPT1 GSPT2 GTSE1 GUCY2D GUSB GYG1 GYS1 GYS2 H1-8 H2AX HACE1 HAND1 HAND2 HASPIN HBP1 HCCS HCK HCLS1
HCN2 HDAC1 HDAC2 HDAC3 HDAC4 HDAC5 HDAC6 HDAC7 HDAC8 HDAC9 HECTD1 HEPACAM HES7 HEXIM1 HGS HHEX HIF1A HIP1 HIPK1 HIPK2 HIPK3 HIPK4 HIRA HK1 HK3
HMGCR HMGN1 HMGN2 HNF1A HNF1B HNF4A HNRNPA1 HNRNPD HOMER3 HORMAD1 HOXA5 HOXB1 HOXB5 HOXC11 HOXD3 HRAS HSF1 HSP90AA1 HSP90AB1 HSPA2 HSPA4 HSPA5 HSPA8 HSPA9 HSPB7
HSPD1 HTR1B HTR2A HTR2B HTT ICMT IDH3B IFNAR1 IFNG IFT27 IGBP1 IGF1 IGF1R IGFBP1 IGFBP2 IGFBP7 IHH IKBKB IKBKE IKBKG IKZF1 IKZF3 IL10 IL16 IL1A
IL1B IL6 IL6R IL6ST ILK ING4 INHA INHBB INPP5J INPP5K INPPL1 INS INSR INSRR INTS3 INVS IQGAP1 IRAK1 IRAK2 IRAK3 IRAK4 IRF2 IRF6 IRS1 IRS2
IRX5 ITCH ITGA2B ITGA4 ITGA5 ITK ITPKA ITPKB ITPR1 ITPR2 JAK1 JAK2 JAK3 JUN JUP KALRN KANK2 KANK4 KATNB1 KCNC4 KCNG2 KCNH1 KCNH2 KCNJ12 KCNK3
KCNMA1 KCNN4 KCNQ1 KDR KHDRBS1 KIDINS220 KIF1B KIT KLF1 KLF4 KLHDC3 KPNA1 KPNA2 KPNA3 KPNA4 KPNA5 KPNA6 KPNB1 KRAS KSR1 LANCL2 LASP1 LATS1 LATS2 LCK
LCP1 LDB1 LDLR LEF1 LFNG LHCGR LHX1 LHX3 LHX4 LHX5 LIF LIMK1 LIMK2 LIN7A LIN7B LIN7C LIPE LMNA LMTK1 LMTK2 LMTK3 LRP1 LRP5 LRP6 LRRK1
LRRK2 LSG1 LTBP2 LYN LYST MACF1 MAD2L1 MAD2L2 MADD MAEL MAF1 MAK MAMDC2 MAP1B MAP2 MAP2K1 MAP2K2 MAP2K3 MAP2K4 MAP2K5 MAP2K6 MAP2K7 MAP3K1 MAP3K10 MAP3K11
MAP3K12 MAP3K13 MAP3K14 MAP3K15 MAP3K19 MAP3K2 MAP3K20 MAP3K21 MAP3K3 MAP3K4 MAP3K5 MAP3K6 MAP3K7 MAP3K8 MAP3K9 MAP4K1 MAP4K2 MAP4K3 MAP4K4 MAP4K5 MAPK1 MAPK10 MAPK11 MAPK12 MAPK13
MAPK14 MAPK15 MAPK3 MAPK4 MAPK6 MAPK7 MAPK8 MAPK8IP1 MAPK8IP3 MAPK9 MAPKAPK2 MAPKAPK3 MAPKAPK5 MAPKBP1 MAPRE1 MAPRE3 MAPT MARCKS MARK1 MARK2 MARK3 MARK4 MAST1 MAST2 MAST3
MAST4 MASTL MATK MAX MBNL1 MBP MBTPS1 MC4R MDH2 MDM2 ME3 MEF2D MEIOB MELK MEN1 MEOX2 MEP1B MERTK MESD MESP1 MESP2 MET MEX3B MFN2 MGMT
MIB1 MIB2 MIF MINK1 MIP MIXL1 MKI67 MKNK1 MKNK2 MLH1 MLH3 MLLT1 MLX MLXIPL MMP14 MMS19 MND1 MOB1B MOK MORC3 MOS MOV10 MPP1 MPZ MRAS
MRE11 MSH4 MSH6 MTOR MTPN MUSK MYC MYH9 MYLK MYLK2 MYLK3 MYO16 MYO3A MYO3B MYO5A MYRF MYRIP NAB2 NABP2 NADK NAPA NASP NBEAL2 NBN NCAN
NCBP2 NCF1 NCK2 NCKIPSD NCOR2 NCS1 NDNF NDRG1 NDUFA10 NDUFA2 NDUFA7 NDUFA8 NDUFA9 NDUFAB1 NDUFAF1 NDUFB6 NDUFS1 NDUFS2 NDUFS3 NDUFS4 NDUFS7 NDUFS8 NDUFV1 NDUFV2 NEDD4
NEDD4L NEK1 NEK10 NEK11 NEK2 NEK3 NEK4 NEK5 NEK6 NEK7 NEK8 NEK9 NF1 NF2 NFATC3 NFKB1 NFKBIA NFKBIB NFKBID NFKBIE NFKBIL1 NHERF2 NIM1K NIN NKX1-1
NKX2-5 NLK NLRP12 NMT1 NMT2 NNT NODAL NOLC1 NOS1 NOS2 NOTCH1 NOTCH2 NOTCH3 NOTCH4 NOVA1 NOXA1 NPM1 NPM2 NPR1 NPR2 NPTN NPY5R NR0B1 NR1H2 NR1H3
NR2F2 NR3C1 NR4A3 NRAS NRBP1 NRBP2 NRG1 NRK NSD1 NSF NSFL1C NTRK1 NTRK2 NTRK3 NUAK1 NUAK2 NUCLEOLIN NUDT12 NUDT4 NUP133 NUP214 NUP42 NUP62 NUP85 NUTF2
NXF1 NXF2 NXF3 NXF5 NXPE4 NXT1 OBSCN OGDH OPRD1 OS9 OSBPL1A OSGIN2 OSM OVOL1 OXSR1 OXTR P2RX1 P2RY2 P4HA1 PABPN1 PACS1 PAFAH1B1 PAK1 PAK2 PAK3
PAK4 PAK5 PAK6 PALM2AKAP2 PARD3 PARK7 PARP1 PAX1 PBX1 PCDH12 PCGF2 PDC PDCD4 PDE3A PDE3B PDE4B PDE4C PDE4D PDE4DIP PDE5A PDE7B PDE8A PDE8B PDGFRA PDGFRB
PDK2 PDLIM5 PDPK1 PDPK2P PDZK1 PEA15 PEAK1 PEBP1 PEX10 PEX14 PEX19 PFKFB1 PFKFB2 PFKL PFKM PFKP PGAM1 PHACTR3 PHAX PHIP PHKA1 PHKB PHKG1 PHKG2 PHLDA3
PHOX2A PICALM PICK1 PIK3R1 PIK3R3 PIK3R4 PIM1 PIM2 PIM3 PIN1 PINK1 PIP4K2B PIP4K2C PIWIL1 PIWIL2 PIWIL3 PKD1 PKDCC PKIA PKIG PKLR PKM PKMYT1 PKN1 PKN2
PKN3 PKNOX1 PLA2G1B PLA2G6 PLAA PLAGL1 PLAT PLCD3 PLCG2 PLD1 PLD2 PLIN1 PLK1 PLK2 PLK3 PLK4 PLK5 PLN PLOD3 PLPP1 PLPP3 PLXNA1 PLXNA2 PLXND1 PML
PNCK PNPLA6 POC5 POLR2A POLR2J POLR2J2 POM121 POMK POU2F1 POU5F1 PPARA PPARD PPARG PPARGC1A PPP1CA PPP1CB PPP1CC PPP1R10 PPP1R12A PPP1R12B PPP1R12C PPP1R13B PPP1R13L PPP1R16A PPP1R17
PPP1R1B PPP1R2 PPP1R27 PPP1R2B PPP1R3B PPP1R3C PPP1R3D PPP1R3E PPP1R8 PPP1R9B PPP2CA PPP2R1A PPP2R5C PPP3CA PRAG1 PRAM1 PRDM16 PRDX1 PRKAA1 PRKAA2 PRKAB1 PRKAB2 PRKACA PRKACB PRKACG
PRKAG1 PRKAG2 PRKAR1A PRKAR1B PRKAR2A PRKAR2B PRKCA PRKCB PRKCD PRKCE PRKCG PRKCH PRKCI PRKCQ PRKCZ PRKD1 PRKD2 PRKD3 PRKDC PRKG1 PRKG2 PRKN PRKX PRKY PRLR
PRNP PRP4K PRRX1 PRX PSEN1 PSEN2 PSKH1 PSKH2 PSMC3IP PSMD1 PSMD10 PSMD4 PTBP1 PTGS2 PTK2 PTK2B PTK6 PTP4A1 PTP4A2 PTP4A3 PTPN1 PTPN11 PTPN12 PTPN13 PTPN14
PTPN18 PTPN2 PTPN21 PTPN23 PTPN3 PTPN4 PTPN7 PTPN9 PTPRA PTPRE PTPRF PTPRG PTPRK PTPRM PTPRN PTPRR PXK PXN PYCARD PYDC1 QKI RAB11A RAB11B RAB12 RAB14
RAB1A RAB1B RAB23 RAB24 RAB30 RAB31 RAB33B RAB34 RAB37 RAB3A RAB3C RAB3D RAB5A RAB5B RAB5C RAB6A RAB6C RAB7A RAB8A RAB8B RAC1 RAC2 RAC3 RAD1 RAD21
RAD50 RAD51D RAD52 RAD9A RAE1 RAF1 RAI14 RALA RALB RAN RANBP2 RANBP9 RAP1A RAP1B RAP1GAP RAPGEF3 RARA RARB RARG RASGRF1 RASGRP3 RB1 RBM14 RBM15B RBM22
RBM38 RBM7 RBP4 RBPMS REC8 RELA REPS1 RERE RET RFFL RGS10 RGS13 RGS14 RGS3 RHOA RHOB RHOBTB2 RHOC RHOG RHOQ RHOT1 RHOT2 RIMS2 RIOK1 RIOK3
RIPK1 RIPK2 RIPK3 RIPK4 RNASEL RND2 RND3 RNF10 RNF167 RNF2 RNF5 ROCK1 ROCK2 ROR1 ROR2 RORA ROS1 RPA1 RPA2 RPE RPH3A RPH3AL RPS15 RPS27L RPS3
RPS6 RPS6KA1 RPS6KA2 RPS6KA3 RPS6KA4 RPS6KA5 RPS6KA6 RPS6KB1 RPS6KB2 RPS6KC1 RPS6KL1 RRAD RRAGC RRAS RRAS2 RSBN1 RSF1 RSKR RSL1D1 RSPH1 RTN4 RUNX1 RUNX1T1 RUNX3 RXFP1
RXRA RYK RYR1 RYR2 SAR1A SAR1B SBDS SBF2 SBK1 SBK2 SCAP SCO1 SCRIB SCYL1 SCYL2 SDCBP SDHA SDHAF2 SDHB SDHC SEC61A1 SEMA3C SEPTIN2 SESN1 SESN3
SFRP2 SGK1 SGK2 SGK3 SGSM3 SH2B2 SH2D2A SH3GL1 SH3GLB1 SHB SHC1 SHC3 SHH SI SIK1 SIK2 SIK3 SIN3A SIPA1 SIRT1 SIRT2 SIX1 SKI SLC1A4 SLC24A2
SLC25A12 SLC25A13 SLC25A3 SLC25A5 SLC26A8 SLC2A2 SLC30A1 SLC4A4 SLC8A1 SLK SMAD1 SMAD2 SMAD3 SMAD4 SMAD7 SMAP2 SMARCA4 SMARCC1 SMC1A SMC1B SMC3 SMG5 SMG6 SMG7 SMO
SMPD3 SMURF1 SNAI2 SNAP25 SNAP91 SNAPIN SNCA SNCAIP SNRK SNTA1 SNX1 SNX15 SNX17 SNX27 SNX9 SOCS1 SOCS2 SOCS3 SOCS7 SORBS1 SORBS3 SOX10 SOX17 SOX18 SOX7
SOX9 SP1 SPEG SPHK2 SPOCK3 SPRED2 SPTBN1 SQSTM1 SRC SRF SRMS SRPK1 SRPK2 SRPRA SRSF10 SRSF7 SSH1 STAM2 STAR STAT1 STAT3 STAT5A STAT5B STAT6 STIM1
STIP1 STK11 STK16 STK17B STK24 STK25 STK26 STK3 STK31 STK32A STK32B STK32C STK33 STK35 STK36 STK38 STK38L STK39 STK4 STK40 STMN1 STMN2 STRA8 STRADA STRADB
STUB1 STX10 STX11 STX12 STX16 STX1A STX1B STX2 STX3 STX4 STX5 STX7 STXBP1 STXBP4 SUCLA2 SUCLG1 SUCLG2 SUFU SUMO1 SUMO2 SUMO3 SUPT16H SUPT5H SUPT6H SYK
SYN1 SYN2 SYNJ1 SYTL2 TAB2 TACR1 TAF1 TAF1L TANC2 TAOK2 TAOK3 TBC1D10B TBCK TBL1X TBX3 TBX6 TBXA2R TCEA2 TCF15 TCF21 TCF3 TCF7L1 TCF7L2 TDRD1 TEAD2
TEAD4 TEC TEK TENM4 TERF1 TESK1 TESK2 TFAP4 TGFB1 TGFB3 TGFBR1 TGFBR2 TH THAP5 THBS1 THOC1 THOC3 THOC6 THOP1 THRA TIE1 TIPRL TJP1 TLK1 TLK2
TLR2 TLR3 TLR4 TLX2 TMCO6 TMOD2 TMX4 TNF TNFSF14 TNFSF15 TNFSF4 TNIK TNK1 TNK2 TNKS TNKS2 TNNC1 TNNI3 TNP1 TNP2 TOM1 TOM1L2 TOMM40 TOMM70 TONSL
TP53 TP53BP2 TP53RK TP63 TP73 TPD52 TPH1 TRAF2 TRAF4 TRAF6 TRAF7 TRAPPC3 TRH TRIB1 TRIB2 TRIB3 TRIM15 TRIM16 TRIM24 TRIM25 TRIM28 TRIM35 TRIO TRIP10 TRIP6
TRMT10A TRPA1 TRPC1 TRPM7 TRPV6 TSC1 TSC2 TSG101 TSPY2 TSPYL2 TSSK1B TSSK2 TSSK3 TSSK4 TSSK6 TTBK1 TTBK2 TTK TTLL1 TUBA1A TUBB TUBG1 TUFM TWSG1 TXN
TXNIP TXNRD1 TYK2 UACA UBC UBE2B UBE2C UBE2L3 UBE2R2 UBP1 UBQLN2 UBR2 UBXN2B UCN UGDH UHMK1 UHRF1 ULK1 ULK2 ULK3 ULK4 UNC119 UNC13C UNC13D UPF1
UPF2 UQCR10 UQCR11 UQCRB UQCRC1 UQCRC2 UQCRFS1 UQCRH USF1 USF2 USH1G USO1 USP20 USP22 USP46 USP49 USP5 USP7 VAMP2 VAPA VAPB VASP VAV1 VAV2 VAV3
VCL VCP VDAC1 VDR VEGFA VEGFB VEGFC VIM VLDLR VRK1 VRK2 VRK3 VTN WAS WASF1 WASF2 WBP2NL WDR1 WDR45 WDR45B WDR6 WDR7 WDTC1 WEE1 WEE2
WHRN WNK1 WNK2 WNK3 WT1 WWP2 XPO1 XPO6 XPO7 XRCC2 YES1 YWHAB YWHAE YWHAG YWHAH YWHAQ YWHAZ ZAP70 ZBTB17 ZC3H3 ZDHHC13 ZDHHC17 ZFP42 ZFYVE28 ZFYVE9
ZMYND8 ZNF106 ZNF318 ZNF384
